Relations of Homo sapiens ZFP30 in curated interaction databases, through Pathway Commons

ZFP30 interacts with APEX1 (BioGRID) [PMID 28986522]; AURKB (IntAct/BioGRID) [PMID 29568061]; CBX3 (BioGRID) [PMID 34079125]; CBX6 (BioGRID) [PMID 33961781]; CDK7 (IntAct/BioGRID) [PMID 29568061]; CUL3 (BioGRID) [PMID 35563538]; DCAF6 (BioGRID) [PMID 36688959]; GOLGA2 (IntAct/BioGRID) [PMID 29568061]; LYAR (BioGRID) [PMID 33961781]; MYOD1 (IntAct/BioGRID) [PMID 35140242]; TRIM28 (BioGRID) [PMID 35271311]; ZNF467 (BioGRID) [PMID 33961781].